transcription coregulator activity
Candida parapsilosis CDC317, Gene Ontology annotations

A transcription regulator activity that modulates the transcription of specific gene sets via binding to a DNA-binding transcription factor at a specific genomic locus, either on its own or as part of a complex. Coregulators often act by altering chromatin structure and modifications. For example, one class of transcription coregulators modifies chromatin structure through covalent modification of histones. A second class remodels the conformation of chromatin in an ATP-dependent fashion. A third class modulates interactions of DNA-bound DNA-binding transcription factors with other transcription coregulators.

Identifier: GO:0003712
Synonyms: transcription cofactor activity; transcription coreceptor activity; transcriptional co-regulator
Parent terms: is a transcription regulator activity
Child terms with annotated genes: transcription coactivator activity (5); transcription corepressor activity (2)
Aspect: molecular function
Evidence codes: IEA electronic annotation

Genes annotated directly: enables, IEA (19):
CPAR2_404820, IFH1, MED10, MED11, MED14, MED15, MED17, MED18, MED19, MED20, MED22, MED4, MED5, MED7, MED8, MED9, SOH1, SRB8, SRB9

Further genes annotated to more specific terms (6):
- CPAR2_402830 (chromatin-binding transcription coactivator)
- CPAR2_602780 (uncharacterized protein)
- URE2 (Ure2p)
- CPAR2_808780 (uncharacterized protein)
- CPAR2_212020 (uncharacterized protein)
- CPAR2_103850 (uncharacterized protein)
